# airway submucosal gland collecting duct epithelial cell, trachea

Organism: Homo sapiens
Source: Human Reference Atlas ASCT+B tables
Organ: trachea

Gene markers (9):
- BPIFA1 (BPI fold containing family A member 1)
- MIA (MIA SH3 domain containing)
- RARRES1 (retinoic acid receptor responder 1)
- TSPAN1 (tetraspanin 1)
- CDH1 (cadherin 1)
- ALDH1A3 (aldehyde dehydrogenase 1 family member A3)
- FXYD3 (FXYD domain containing ion transport regulator 3)
- EPCAM (epithelial cell adhesion molecule)
- ELF3 (E74 like ETS transcription factor 3)

Protein markers (2):
CDH1, BPIFA1

Located in: submucosal gland collecting duct
